Set: unc-52
Species: Caenorhabditis elegans
Database: WormEnrichr library Gene Interaction Hubs BioGRID 2018
Set type: interaction partners of the named gene

Genes (12):
efl-1, lin-35, sma-6, sos-1, bar-1, let-60, let-23, sem-5, daf-2, let-756, sel-12, vab-1
